Phenotype: altered cellular redox status
Species: Schizosaccharomyces pombe
Database: PomBase single-locus phenotype annotations
Description: A cell phenotype observed in the vegetative growth phase of the life cycle in which a cell's redox status differs from normal, as measured by the ratios of reduced to oxidized forms of one or more metabolites (e.g. NAD+:NADH).
Identifier: FYPO:0007369
Parent terms: is a abnormal vegetative cell phenotype

Genes whose perturbation gives this phenotype (1):
- pyk1 (pyruvate kinase): pyk1-T343A (amino_acid_mutation, Not assayed or wild type, Substance quantification) PMID:32319721
